# vestibulocochlear nerve structural organization

Organism: Gallus gallus
Source: Gene Ontology annotations
Aspect: biological process
Evidence codes: IEA electronic annotation

The process that contributes to the act of creating the structural organization of the vestibulocochlear nerve. This process pertains to the physical shaping of a rudimentary structure. This sensory nerve innervates the membranous labyrinth of the inner ear. The vestibular branch innervates the vestibular apparatus that senses head position changes relative to gravity. The auditory branch innervates the cochlear duct, which is connected to the three bony ossicles which transduce sound waves into fluid movement in the cochlea.

Genes annotated directly (1):
- NRP2 (neuropilin 2): involved in, IEA

Identifier: GO:0021649
Synonyms: vestibulocochlear nerve structural organisation
Parent terms: is a cranial nerve structural organization; part of vestibulocochlear nerve morphogenesis
